Organism: Homo sapiens
Source: Harmonizome dataset GDSC Cell Line Gene Expression Profiles
Set type: cell line
Association: gene-cell line associations by differential expression of gene across cell lines
Measurement: gene expression by microarray

High expression (338):
ICE1, ZNF408, BAG5, ZNF574, KMT2A, PRPF3, EMC6, SF3B4, RBM22, TGFBRAP1, PRP4K, ABCF1, COX10, SLC61A1, UBAP2L, BRMS1, KDM2A, PRPF8, GPATCH3, NOP10, MRM3, TSSC4, KMT5B, SETD2, DDX56,
ZNF410, TTC4, ANKRD12, NXT1, MRPS34, MRPL9, VPS11, NIPA2, ZNHIT2, UAP1L1, PPRC1, ZNF280A, IGHMBP2, PPP1R15A, TBC1D2B, CLUH, GADD45B, BANF1, MIS12, UBE4A, SCNM1, LSG1, CLK4, OGFR, BTN2A1,
SNW1, RCE1, NIPBL, UBOX5, MRPL46, YTHDC1, ABT1, IP6K1, POGZ, SENP3, RBM15, FZD2, RDH14, PI4KB, USP4, YTHDF1, FAM50B, LECT2, TMEM11, TSC1, MAD2L1BP, RBM4, SREK1, HINFP, RNF25,
SETDB1, ZBTB35, SF3B2, DOLK, MAML1, FASTKD5, TEX10, RAB3GAP1, ASB6, TEX14, DOHH, EIF4E2, GLRX5, PIP5K1A, ANAPC2, NECTIN2, TRIM27, RPRD2, RRAGC, ZGPAT, MRPS2, MORC2, THAP11, ZSCAN9, CDCA4,
MEIS3P1, FAM32A, APH1A, CLPTM1, TRAF3, DDX49, AUP1, INTS3, ABL1, ZFYVE26, GPATCH8, DNTTIP2, ECE2, ZNF576, TIMM13, SUPT4H1, PLEKHO2, GAPVD1, KBTBD2, IMP3, TCHH, RPP25, NUAK1, LRFN4, PRRC2B,
GTF2H1, RNF216, TNN, SMG5, C1QTNF1, ZZEF1, KEAP1, RELB, SAFB2, PRPF38B, SNAPC4, GRWD1, GOLPH3L, MKRN2, NGRN, POLG, TAAR2, PIAS3, MARK3, TMEM33, POLE3, SOCS5, EGLN2, RPS6KB2, MRPL11,
DENND4B, LUZP1, SMC5, NFKBIE, CNNM3, FXR2, RPUSD2, STK25, GPATCH1, DROSHA, GARRE1, USP9X, MYH2, COL5A3, PPP6R3, ASXL1, BNIP1, TMED1, POLR1B, SART1, FLT1, ACTR8, MCL1, WDR25, PSMF1,
IFRD2, FLJ42627, ZNF593, RBM8A, SRF, UBIAD1, SH2B1, UBAP1, COIL, TIMM22, ASXL2, PPP1CA, CCDC57, TRIM44, USP47, RAB35, ADRM1, TFE3, YKT6, MAPK7, DMWD, YJU2, LARP6, TRIAP1, POU4F3,
S100A3, OAZ3, MTRR, PURA, TJAP1, MTPAP, WDR74, RNF40, RAE1, NEMF, GMEB2, FBN2, ZNF668, FAN1, COL16A1, ENTPD2, ARAF, DDX6, ARFGAP1, ACIN1, DMPK, RPL26L1, VPS72, NXN, SH3PXD2A,
CENPB, BRPF1, DDX41, TWNK, SLC36A1, GYPE, SNAPC5, SLC7A10, TFIP11, UTP3, ATG14, HDAC5, POLR2E, VPS45, ATG13, CDK9, TXNRD2, H2BC12, TUFT1, TGFB1, TPD52L2, PAPOLA, CBX6, FBXO31, SLC39A1,
FBXL15, THOC1, PPP1R10, ZBTB24, TCOF1, TIMM9, NDUFV1, DDX24, SETD1A, OGFOD1, SIVA1, DNAJB12, COPS8, APBA2, P2RY11, NDEL1, NPPB, AKAP13, RIN3, DNAJC11, MRPL57, COL1A1, RBM15B, MXRA8, TRAPPC4,
PDGFRB, SYDE1, NUP62, TEK, POP7, SON, ZFR, SETX, SCRN1, WRAP53, RRP1, MED18, PES1, NPY, ZNF148, SLC25A51, USP16, NDUFS8, SHLD2, TOE1, ZRSR2P1, NELFB, CHSY1, TBCC, ARHGDIA,
ALKBH1, PHLDB1, DLX4, RBM19, CYP27B1, SEC14L3, FUBP3, PITPNM1, EHD1, CD248, EDF1, RYBP, PLEKHO1, FANCF, CCL19, TFPT, TBC1D13, CDC42BPB, ARHGEF12, KLF10, S100A5, MAP1S, HOXA11, COX7A1, NSUN6,
SETD3, PTGES2, ZBTB5, TCF15, ZNF335, CA5BP1, DPP8, RNF20, LARP1, GRN, PRPF40A, LONP1, CRK

Low expression (242):
TUBD1 DAP3 IMPDH2 LTA4H SOD1 TMEM50B KYAT1 QARS PCCB RPL3 RPL12 DCTN2 SEC23B ADAM15 RPL17 CCNE2 GPATCH2 FLOT2 PPA1 TALDO1 FDPS ACOT13 MKLN1 ITGB1BP1 PGK1
USO1 NIT2 ACOT8 PABPC4 RPL7 NFU1 MPC2 RPL28 ATP5F1C NIPSNAP1 TRAPPC9 YWHAQ ADCK2 FIG4 GCLM DNA2 ATP5PD NAE1 TM7SF2 TMEM53 IARS2 PDHA1 VPS26C UXS1 RPS4X
TRIM24 FOXK2 FANCL NIT1 STARD5 PIDD1 CRLF3 JPT1 LAMTOR2 BCKDHB PDIA4 MANF INTS8 MYCBP GLT8D1 SLC12A9 COL10A1 PIGP ACY1 EIF3F MCCC1 SUCLG1 EIF3E FBXO22 RTCA
STX12 RBMX IER3IP1 CUL1 TIMM10B RPL13A GSR PSMD11 UFL1 ME2 MRPS14 NAGA EAF2 NDUFS2 DHRS1 ATP5F1A C1RL DONSON RPL11 RPL23 UQCRC2 RPL19 ADAMTS13 PDIA5 CRYZ
NUDT21 AP2A2 MED14 TMCO6 LAP3 PMPCB AIFM1 SLC39A6 UCHL3 RPL10 MAPRE3 RPL30 CAMK2G NCAPG POLR3E RFC4 SSBP1 IRAK4 SRI NPHP4 RMDN1 GDI2 CYRIB COX6C ALOXE3
PEX1 PHF7 PTGES3 LGTN HSD17B4 SLC50A1 NDC1 SDHC SSR2 MFN1 CLDN1 TIMELESS GPI SLC37A4 LETMD1 TAX1BP1 UQCRB GSTK1 UTRN EIF3H HSPG2 RBBP7 RPL23A ADK DCAF6
RPA3 TBC1D31 PMS2P1 KDELR1 CAPN5 MIA3 IDH3G RPL31 TMEM14A TTC3 RPL6 LUC7L2 ALG9 SRD5A1 TBCCD1 FECH KAT2A PENK FBXL4 CMAS ANKRA2 MCTS1 MRPL42 CRELD2 OR7E24
FH ZNF665 RUSC1 HSPD1 PEX7 PMS2P2 HIBADH MTAP LMBRD1 RAD51D IFT81 ACTL6A RPS3A CIAPIN1 SLC9D1 KCNAB2 TBCD NDUFB5 DCXR PNKP RACK1 HMGB3P1 TFDP2 NACA RNF41
KHDRBS3 RAD54B ABCD3 GTF3C3 TMEM135 PEX2 CX3CL1 PABPC3 ULK4 ARMC1 TAF1D ZNF225 THBS3 AMT ESYT1 SLC25A40 GMPPB CDK8 CKLF NADSYN1 RPL35A VDAC1 DNAJA3 ARR3 POU3F1
DGKA LATS1 ADAMDEC1 UBE3C PRMT2 HPRT1 TBXA2R STAMBP AARS1 TIA1 ZBTB25 SCAMP3 LRIG2 GPN3 ZNF174 H2AC13 TOR3A

Gene set: HOS
